# ZKSCAN7 (zinc finger with KRAB and SCAN domains 7)

Organism: Homo sapiens
Source: ChEA3 tissue library, breast
Content: genes co-expressed with the factor in samples of this tissue

Co-expressed genes (300):
CIBAR1P2, GUSBP5, AL354828.2, ZNF556, OTUD6A, BCL2L15, AL354828.1, CDHR4, TMEM266, TERB1, RP11-15G8.1, ATP1A4, AP006285.1, AP006285.2, TBX6, BNIP3P28, OR51E2, FRRS1L, GEMIN6, NMNAT1, DIRAS2, NOS2P3, RP11-58E21.1, ZNF321P, RP11-124D2.7,
ZNF716, RP11-586D19.1, RP11-266I3.1, MRLN, ELOCP33, AC074019.2, PMCHL1, PRR19, WNT9B, RP11-820K3.3, ZNF774, HAP1, LRRC19, GTF2IP11, CNBD2, OLAH, SPMIP8, ODCP, CFAP97D1, HSPE1P10, UNC13C, FUT2BP, ZNF674, MAST1, PSPN,
TSGA13, RP11-77H9.1, MRPS17P1, MYCBPAP, ZNF844, AC111200.2, C2orf80, ANKS4B, SLC25A34, SLC19A4P, HYKK, MTCO1P25, IDO2, TCF23, SLC9A7P1, UBE2Q2P2, ACOXL, NPFFR1, LEPROTL1, HMGB1P8, ZNF283, ZNF684, BCL2L14, ZNF347, RP11-266L9.1,
TMEM130, SLC68A1, WDR93, LRRC57, DRAXIN, RP11-339B9.1, LRRC49, AC025335.1, LCTL, RP11-44D5.1, FAM227A, C2orf81, RPL21P135, MYL10, TAS2R4, RP11-231P20.2, RP11-209M4.1, RP11-307A17.2, PRND, ST8SIA5, RP5-1198O20.5, EIF1AY, RP1-217P22.2, AC016712.1, KCNJ5,
LRRC2, RP11-644F5.10, CTB-134H23.3, CTD-2568A17.1, RP11-310N16.1, ZNF90P3, IAPP, USP9YP3, SYT5, ANKLE1, ZNF665, SNX29P2, KCNG4, TMEM169, RP11-570L14.1, ZNF273, CROCCP3, SLC47A1, SMIM31, SV2C, OLA1P2, SLC36A2, FADS6, NOS1, MSANTD1,
MDS2, CFAP221, TANGO2, ZNF567, C19orf25, CCNB3P1, PDCD6IPP2, FLT3LG, ZNF554, PIWIL1, RP11-444E17.6, TMPRSS11B, AC063976.7, FFAR1, RP1-296G17.3, UQCRHL, FAM221A, CTC-281F24.3, ADGRD2, SIGLEC8, AC110926.4, LAMB4, IGHVII-20-3, PRR23C, CCDC38,
ART4, TSSC2, HAMP, DAND5, ZNF583, NANOGP1, RP11-386I23.1, KCNK10, ZBTB8A, SLC52A1, BRDT, ZIM3, DDX50P1, PNLIPP1, ATP1B4, RPL29P25, AC156455.2, CRIPTO3, CA5A, VSIG1, AMD1P4, ODAPH, CTD-3088G3.8, NPHP1, CCDC62,
KBTBD12, DCDC1, CCL16, PCDHGA6, KIAA2012, RP11-2I17.1, ADAM5, ZNF320, SRL, CYP17A1, MCF2L2, KRTAP9-6, MORN3, HRH4, SCN3B, LRRN4CL, GMEB1, RP11-290L7.5, TLCD2, DUSP19, RILPL2, CH17-60O17.11, IGHVII-44-2D, NR5A2, RP11-10O17.1,
FAM74A4, KCNJ10, CCR4, FUT1, FOXL2NB, ZNF483, RP11-365F18.3, LRRC34, SAG, CTD-2521M24.4, NOCT, OR7D2, RAB42, EXD1, ZNF726, ASB11, RFTN1P1, WDR31, HYAL4, MTFMT, SLC26A8, MAGEB10, PCDH11Y, UNGP1, ST18,
KCNE1, FAM221B, CNR2, PLA2G4C, ZNF876P, DACT3, LILRA5, NLRP12, CASP16P, ANKRD45, RP11-111M22.2, RP11-617J18.1, CFAP74, RP4-701O16.5, ADAM3A, LAIR1, SEPSECS, LCA5L, CHST6, ATCAY, UPB1, RPS6P20, RP11-809N15.3, CYP3A43, ZIK1P1,
MIXL1, ZNF765, TUNAR, RP11-347C12.3, KCTD19, DLEU1, ZBTB8B, KCNA7, ANKUB1, SEC14L4, SERPINA10, NANOG, ZNF225, RAD9B, LRRC74B, GPR82, CCDC158, SHC1P2, RSPH10B2, CTB-167G5.6, SLC36A3, XPNPEP3, MED9, CEACAM19, RP11-270M14.1,
CYP4V2, BNIP3P37, APOBEC3D, AC073065.3, IRAK1BP1, AICDA, ZNF157, LRTOMT, RP5-1063M23.3, CSMD2, TMEM236, CCDC81, PTGES3L, HUNK, TCEANC2, ZNF69, RPS2P24, TMPRSS7, PNLIPRP1, MTND4P30, RP1L1, DGKB, RBMY2FP, TMEM150B, IL10
